Gene list: negative regulation of signal transduction by p53 class mediator (GO:1901797)
Species: Caenorhabditis elegans
Database: WormEnrichr library GO Biological Process 2018
Set type: genes annotated to a Gene Ontology biological process

Genes (10):
- fsn-1 (F-box/SPRY domain-containing protein 1)
- ula-1 (NEDD8-activating enzyme E1 regulatory subunit)
- skr-1 (Skp1-related protein)
- ubc-12 (NEDD8-conjugating enzyme ubc-12)
- rfl-1 (NEDD8-activating enzyme E1 catalytic subunit)
- ned-8 (Ubiquitin-like protein NEDD8)
- abl-1 (F-actin binding domain-containing protein;Tyrosine-protein kinase;Tyrosine-protein kinase abl-1)
- rbx-1 (RING-box protein 1)
- prmt-5 (Protein arginine N-methyltransferase 5)
- cul-1 (Cullin-1)
